Organism: Danio rerio
Source: Alliance of Genome Resources disease annotations
Evidence codes: IEA electronic annotation

Associated genes (118):
- anxa1a (annexin A1a): marker via orthology, IEA based on Anxa1 (Rno)
- anxa1b (annexin A1b): marker via orthology, IEA based on Anxa1 (Rno)
- anxa1c (annexin A1c): marker via orthology, IEA based on Anxa1 (Rno)
- anxa1d (annexin A1d): marker via orthology, IEA based on Anxa1 (Rno)
- apoea (apolipoprotein Ea): marker via orthology, IEA based on Apoe (Rno)
- apoeb (apolipoprotein Eb): marker via orthology, IEA based on Apoe (Rno)
- b2m (beta-2-microglobulin): marker via orthology, IEA based on B2M (Hsa)
- bdnf (brain derived neurotrophic factor): marker via orthology, IEA based on Bdnf (Rno)
- c3a.1 (complement C3a, tandem duplicate 1): marker via orthology, IEA based on C3 (Rno)
- c3a.2 (complement C3a, tandem duplicate 2): marker via orthology, IEA based on C3 (Rno)
- c3a.4 (complement C3a, tandem duplicate 4): marker via orthology, IEA based on C3 (Rno)
- c6.1 (complement component 6, duplicate 1): implicated via orthology, IEA based on C6 (Rno)
- cacna1ba (calcium voltage-gated channel subunit alpha1 Ba): marker via orthology, IEA based on Cacna1b (Rno)
- cacna1bb (calcium voltage-gated channel subunit alpha1 Bb): marker via orthology, IEA based on Cacna1b (Rno)
- casp3a (caspase 3, apoptosis-related cysteine peptidase a): marker via orthology, IEA based on Casp3 (Rno)
- casp3b (caspase 3, apoptosis-related cysteine peptidase b): marker via orthology, IEA based on Casp3 (Rno)
- casp8 (caspase 8, apoptosis-related cysteine peptidase): marker via orthology, IEA based on Casp8 (Rno)
- cav3 (caveolin 3): marker via orthology, IEA based on Cav3 (Rno)
- ccl35.1 (chemokine (C-C motif) ligand 35, duplicate 1): marker via orthology, IEA based on Ccl3 (Rno), Ccl5 (Rno)
- ccl35.2 (chemokine (C-C motif) ligand 35, duplicate 2): marker via orthology, IEA based on Ccl11 (Rno), Ccl2 (Rno), Ccl3 (Rno), Ccl5 (Rno)
- ccl38.1 (chemokine (C-C motif) ligand 38, duplicate 1): marker via orthology, IEA based on Ccl11 (Rno), Ccl2 (Rno)
- ccl38.6 (chemokine (C-C motif) ligand 38, duplicate 6): marker via orthology, IEA based on Ccl11 (Rno), Ccl2 (Rno)
- ccr11.1 (chemokine (C-C motif) receptor 11.1): marker via orthology, IEA based on Ccr2 (Rno), Ccr5 (Rno)
- cd28 (CD28 molecule): implicated via orthology, IEA based on CTLA4 (Hsa)
- cd4-1 (CD4-1 molecule): implicated via orthology, IEA based on Cd4 (Rno)
- ciita (class II, major histocompatibility complex, transactivator): implicated via orthology, IEA based on Ciita (Rno)
- cnp (2',3'-cyclic nucleotide 3' phosphodiesterase): implicated via orthology, IEA based on Cnp (Rno)
- ctsc (cathepsin C): marker via orthology, IEA based on Ctsc (Rno)
- cxcr3.1 (C-X-C motif chemokine receptor 3, tandem duplicate 1): implicated via orthology, IEA based on Cxcr3 (Rno)
- cxcr3.3 (chemokine (C-X-C motif) receptor 3, tandem duplicate 3): implicated via orthology, IEA based on Cxcr3 (Rno)
- dab2 (DAB adaptor protein 2): marker via orthology, IEA based on Dab2 (Rno)
- faslg (Fas ligand (TNF superfamily, member 6)): implicated via orthology, IEA based on FASLG (Hsa)
- fgf2 (fibroblast growth factor 2): marker via orthology, IEA based on Fgf2 (Rno)
- flt1 (fms related receptor tyrosine kinase 1): implicated via orthology, IEA based on FLT1 (Hsa)
- ghrl (ghrelin and obestatin prepropeptide): implicated via orthology, IEA based on Ghrl (Rno)
- gpx3 (glutathione peroxidase 3): marker via orthology, IEA based on Gpx3 (Rno)
- hmgcra (3-hydroxy-3-methylglutaryl-CoA reductase a): implicated via orthology, IEA based on Hmgcr (Rno)
- hmgcrb (3-hydroxy-3-methylglutaryl-CoA reductase b): implicated via orthology, IEA based on Hmgcr (Rno)
- ifnlr1 (interferon lambda receptor 1): marker via orthology, IEA based on Il10ra (Rno)
- ifnphi2 (interferon phi 2): implicated via orthology, IEA based on Ifnb1 (Rno)
- ifnphi3 (interferon phi 3): implicated via orthology, IEA based on Ifnb1 (Rno)
- igf1 (insulin like growth factor 1): implicated via orthology, IEA based on IGF1 (Hsa)
- ikzf4 (IKAROS family zinc finger 4): implicated via orthology, IEA based on Ikzf4 (Mmu)
- il10 (interleukin 10): implicated via orthology, IEA based on Il10 (Rno)
- il10ra (interleukin 10 receptor subunit alpha): marker via orthology, IEA based on Il10ra (Rno)
- il12ba (interleukin 12Ba): marker via orthology, IEA based on Il12b (Rno)
- il12bb (interleukin 12B, b): marker via orthology, IEA based on Il12b (Rno)
- il13 (interleukin 13): implicated via orthology, IEA based on IL13 (Hsa)
- il16 (interleukin 16): implicated via orthology, IEA based on Il16 (Rno)
- il17a/f1 (interleukin 17a/f1): marker via orthology, IEA based on Il17a (Rno)
- il17a/f2 (interleukin 17a/f2): marker via orthology, IEA based on Il17a (Rno)
- il17a/f3 (interleukin 17a/f3): marker via orthology, IEA based on Il17a (Rno)
- il1fma (interleukin-1 family member A): implicated via orthology, IEA based on IL1RN (Hsa)
- il21 (interleukin 21): implicated via orthology, IEA based on Il21 (Rno)
- il6 (interleukin 6 (interferon, beta 2)): marker via orthology, IEA based on Il6 (Rno)
- itga4 (integrin subunit alpha 4): implicated via orthology, IEA based on Itga4 (Rno)
- mag (myelin associated glycoprotein): marker via orthology, IEA based on Mag (Rno)
- maptb (microtubule-associated protein tau b): implicated via orthology, IEA based on Mapt (Rno)
- mbpa (myelin basic protein a): implicated via orthology, IEA based on MBP (Hsa)
- mbpb (myelin basic protein b): implicated via orthology, IEA based on MBP (Hsa)
- mdka (midkine a): marker via orthology, IEA based on Mdk (Rno)
- mdkb (midkine b): marker via orthology, IEA based on Mdk (Rno)
- mhc2d8.45b1 (major histocompatibility complex class II d8.45b1): implicated via orthology, IEA based on HLA-DQB1 (Hsa), HLA-DRB1 (Hsa), RT1-Bb (Rno)
- mhc2daa (major histocompatibility complex class II DAA gene): implicated via orthology, IEA based on RT1-Ba (Rno)
- mhc2dab (major histocompatibility complex class II DAB gene): implicated via orthology, IEA based on HLA-DQB1 (Hsa), HLA-DRB1 (Hsa), RT1-Bb (Rno)
- mhc2dbb (major histocompatibility complex class II DBB gene): implicated via orthology, IEA based on HLA-DQB1 (Hsa), HLA-DRB1 (Hsa), RT1-Bb (Rno)
- mhc2dcb (major histocompatibility complex class II DCB gene): implicated via orthology, IEA based on HLA-DQB1 (Hsa), HLA-DRB1 (Hsa), RT1-Bb (Rno)
- mhc2dga (major histocompatibility complex class II DGA gene): implicated via orthology, IEA based on HLA-DRA (Hsa), RT1-Ba (Rno)
- mhc2dgb (major histocompatibility complex class II DGB gene): implicated via orthology, IEA based on HLA-DQB1 (Hsa), HLA-DRB1 (Hsa), RT1-Bb (Rno)
- mmp2 (matrix metallopeptidase 2): implicated via orthology, IEA based on Mmp2 (Rno)
- mmp20a (matrix metallopeptidase 20a (enamelysin)): marker via orthology, IEA based on Mmp7 (Rno)
- mmp9 (matrix metallopeptidase 9): marker via orthology, IEA based on Mmp9 (Rno)
- ncam1a (neural cell adhesion molecule 1a): marker via orthology, IEA based on Ncam1 (Rno)
- ncam1b (neural cell adhesion molecule 1b): marker via orthology, IEA based on Ncam1 (Rno)
- nefla (neurofilament light chain a): marker via orthology, IEA based on Nefl (Rno)
- neflb (neurofilament light chain b): marker via orthology, IEA based on Nefl (Rno)
- ngfa (nerve growth factor a (beta polypeptide)): marker via orthology, IEA based on Ngf (Rno)
- ngfb (nerve growth factor b (beta polypeptide)): marker via orthology, IEA based on Ngf (Rno)
- ngfrb (nerve growth factor receptor b): marker via orthology, IEA based on Ngfr (Rno)
- olig2 (oligodendrocyte lineage transcription factor 2): marker via orthology, IEA based on Olig2 (Rno)
- pdgfba (platelet derived growth factor subunit Ba): implicated via orthology, IEA based on Pdgfb (Rno)
- pdgfbb (platelet derived growth factor subunit Bb): implicated via orthology, IEA based on Pdgfb (Rno)
- pdgfra (platelet-derived growth factor receptor, alpha polypeptide): implicated via orthology, IEA based on Pdgfra (Rno)
- pdgfrb (platelet-derived growth factor receptor, beta polypeptide): implicated via orthology, IEA based on Pdgfrb (Rno)
- plp1a (proteolipid protein 1a): implicated via orthology, IEA based on PLP1 (Hsa)
- plp1b (proteolipid protein 1b): implicated via orthology, IEA based on PLP1 (Hsa)
- ptgs1 (prostaglandin-endoperoxide synthase 1): marker via orthology, IEA based on Ptgs1 (Rno)
- ptgs2a (prostaglandin-endoperoxide synthase 2a): marker via orthology, IEA based on Ptgs2 (Rno)
- ptgs2b (prostaglandin-endoperoxide synthase 2b): marker via orthology, IEA based on Ptgs2 (Rno)
- ptn (pleiotrophin): marker via orthology, IEA based on Ptn (Rno)
- qki2 (QKI, KH domain containing, RNA binding 2): marker via orthology, IEA based on Qki (Rno)
- rangrf (RAN guanine nucleotide release factor): implicated via orthology, IEA based on Rangrf (Rno)
- rhoaa (ras homolog gene family, member Aa): marker via orthology, IEA based on Rhoa (Rno)
- rhoab (ras homolog gene family, member Ab): marker via orthology, IEA based on Rhoa (Rno)
- rhoac (ras homolog gene family, member Ac): marker via orthology, IEA based on Rhoa (Rno)
- rhoca (ras homolog family member Ca): marker via orthology, IEA based on Rhoa (Rno)
- rhocb (ras homolog family member Cb): marker via orthology, IEA based on Rhoa (Rno)
- shha (sonic hedgehog signaling molecule a): marker via orthology, IEA based on Shh (Rno)
- shhb (sonic hedgehog signaling molecule b): marker via orthology, IEA based on Shh (Rno)
- si:busm1-194e12.8 (si:busm1-194e12.8): implicated via orthology, IEA based on HLA-DRA (Hsa), RT1-Ba (Rno)
- si:ch211-204c21.1 (si:ch211-204c21.1): marker via orthology, IEA based on Dab2 (Rno)
- si:dkey-1h24.6 (si:dkey-1h24.6): implicated via orthology, IEA based on Cd28 (Rno)
- sncb (synuclein, beta): implicated via orthology, IEA based on Sncb (Rno)
- spp1 (secreted phosphoprotein 1): implicated via orthology, IEA based on Spp1 (Rno)
- srsf9 (serine and arginine rich splicing factor 9): implicated via orthology, IEA based on SRSF9 (Hsa)
- stat1a (signal transducer and activator of transcription 1a): marker via orthology, IEA based on Stat4 (Rno)
- tbx21 (T-box transcription factor 21): marker via orthology, IEA based on Tbx21 (Rno)
- tgfb1a (transforming growth factor, beta 1a): marker via orthology, IEA based on Tgfb1 (Rno)
- tgfb2 (transforming growth factor, beta 2): marker via orthology, IEA based on Tgfb2 (Rno)
- timd4 (T cell immunoglobulin and mucin domain containing 4): marker via orthology, IEA based on Havcr2 (Rno)
- tlr4ba (toll-like receptor 4b, duplicate a): marker via orthology, IEA based on Tlr4 (Rno)
- tnfa (tumor necrosis factor a (TNF superfamily, member 2)): marker via orthology, IEA based on Tnf (Rno)
- tnfb (tumor necrosis factor b (TNF superfamily, member 2)): marker via orthology, IEA based on Lta (Rno)
- vcam1b (vascular cell adhesion molecule 1b): implicated via orthology, IEA based on Vcam1 (Rno)
- vegfaa (vascular endothelial growth factor Aa): marker via orthology, IEA based on VEGFA (Hsa), Vegfa (Rno) | implicated via orthology, IEA based on Vegfa (Rno)
- vegfab (vascular endothelial growth factor Ab): marker via orthology, IEA based on VEGFA (Hsa), Vegfa (Rno) | implicated via orthology, IEA based on Vegfa (Rno)
- zgc:123107 (zgc:123107): implicated via orthology, IEA based on HLA-DRA (Hsa), RT1-Ba (Rno)
- zmp:0000001138 (zmp:0000001138): marker via orthology, IEA based on B2M (Hsa)

Further genes annotated to more specific terms (16):
disc1, ifng1, ifng1r, prf1.1, prf1.2, prf1.3, prf1.5, prf1.6, prf1.7, prf1.9, ren, serpinf1, slc6a4a, slc6a4b, trpc6a, trpc6b

Disease: encephalomyelitis
A general term indicating inflammation of the BRAIN and SPINAL CORD, often used to indicate an infectious process, but also applicable to a variety of autoimmune and toxic-metabolic conditions. There is significant overlap regarding the usage of this term and ENCEPHALITIS in the literature.
Identifier: DOID:640
Synonyms: encephalitis &/or myelitis; inflammatory encephalomyelitis; myeloencephalitis
Parent terms: is a central nervous system disease; is a Inflammation
Child terms with annotated genes: acute disseminated encephalomyelitis (9); chronic fatigue syndrome (22)
